microRNA set: GATA4
Species: Homo sapiens
Database: miEAA, miRTarBase mature

microRNAs (5):
hsa-miR-1-3p hsa-miR-200b-3p hsa-miR-200c-3p hsa-miR-26b-5p hsa-miR-34a-5p
